Relations of Homo sapiens TFEC in MSigDB transcription factor motif sets, through Pathway Commons

TFEC has its expression controlled by ETS2; FOXA1; FOXD3; FOXJ1; FOXJ2; FOXO4; GATA1; GFI1; HNF1A; IRF1; IRF8; MAFG; NFE2L1; NFE2L2; PAX4; STAT5A; STAT6; VSX1.